Organism: Homo sapiens
Source: Harmonizome dataset CM4AI U2OS Cell Map Protein Localization Assemblies
Set type: biological term
Association: protein-biological term associations from integrated AP-MS interactions and IF imaging
Measurement: association by data aggregation

Genes (364):
AAGAB, ACBD6, ACIN1, AFF4, AFG2B, AGAP2, AK6, ALMS1, ANKRD11, ANXA9, AP2A1, AP3B1, AP5Z1, AQR, ARGLU1, ARHGEF10, ARK2N, ARMCX5, ASAP3, ASXL2, ATXN7L3, AUTS2, BAZ2A, BAZ2B, BCAS2,
BCLAF1, BCOR, BHLHE22, BLTP3B, BMP2K, BRD1, BRK1, C12orf57, C1orf226, C1S, CACTIN, CBX5, CCAR1, CCDC12, CCDC32, CCDC97, CCNL1, CDC40, CDC5L, CDC7, CDCA7L, CDK11B, CDK12, CDYL, CEBPZ,
CHD1, CHD6, CHD9, CHTOP, CLASRP, COIL, CPSF6, CRY2, CSNK2A2, CSTPP1, CTC1, CTNNBL1, CWC22, CWC25, CWF19L1, CWF19L2, DAZAP2, DBF4, DCP2, DDX39A, DDX42, DDX46, DENND2B, DHRS2, DHX16,
DHX38, DHX8, DNAJC17, DPCD, DROSHA, DZIP1, EAF1, EFTUD2, ELL, ELL2, ERCC3, ERH, ESS2, EXOSC7, FAM219A, FAM9B, FANCM, FBRS, FBRSL1, FBXL4, FBXO38, FCHO1, FGF1, FGF13, FHIP2A,
FLT4, FNBP4, GAB3, GADD45A, GEMIN2, GEMIN7, GMEB1, GMEB2, GNAQ, GNB5, GPATCH2, GPATCH2L, GPATCH8, GPC4, GRAMD1C, GTF2E2, GTF2H1, GTF2H3, GTF2H4, GTF2I, GTF3C5, H1-4, HAUS2, HAUS6, HDAC4,
HDGFL2, HEXIM2, HIKESHI, HIRIP3, HTATSF1, ICE2, IL7R, ILRUN, INTS5, IQUB, ITPKC, IWS1, JMJD6, KANSL1, KAT6A, KCNN4, KIF22, KLHL7, KMT2A, L3MBTL2, LENG8, LEO1, LIMK1, LIMK2, LIN9,
LMNA, LMTK2, LSM2, LUC7L, LUC7L2, LUC7L3, MAGEA4, MAPK14, MAST3, MAX, MCRS1, MED17, MEPCE, MLLT1, MLLT3, MNAT1, MNS1, MORF4L1, MSL3, MYADM, N4BP2L2, NAF1, NCBP3, NDC80, NDUFAB1,
NEFL, NEUROG3, NFATC4, NKAP, NMT2, NRBF2, NUBP2, NUP43, OIP5, PARN, PAXBP1, PCGF1, PCGF3, PCGF5, PHAF1, PHF20, PHF8, PHLDB3, PIP4K2C, PIP5K1C, PLEKHN1, PLRG1, PNN, POGZ, POLE2,
POLR2D, POLR3B, POMP, PPHLN1, PPIE, PPIG, PPIL3, PPIL4, PPP1R16B, PPP4R2, PPP4R3A, PPP4R3B, PPRC1, PRKAA1, PRMT1, PRP4K, PRPF19, PRPF3, PRPF40A, PRPF8, RAB12, RAD18, RAD52, RALGAPB, RBM10,
RBM15, RBM15B, RBM17, RBM22, RBM25, RBM26, RBM27, RBM42, RBM5, RBM6, RBM8A, RCAN3, RCL1, RFXAP, RING1, RNF111, RNF187, RNF34, RNPC3, RP9, RPLP2, RPS6KA6, RSBN1L, RSRC1, RSRC2,
RTF1, RYBP, SAFB, SAMD10, SAP18, SAP30BP, SART1, SCAF11, SCAF8, SCAND1, SERPINB13, SETD1B, SETD2, SF3B1, SF3B2, SF3B4, SFSWAP, SHQ1, SIRT1, SLC4A1AP, SLTM, SLU7, SMC4, SMTNL2, SMURF2,
SNIP1, SNRNP200, SNRPA, SNRPA1, SNRPB2, SNRPC, SNW1, SNX18, SOCS6, SOHLH1, SON, SPINDOC, SREK1, SRPK1, SRRM2, SRRT, SRSF11, SRSF3, SRSF4, SRSF6, SUPT16H, SUPT5H, SYF2, SYNJ1, TAB1,
TAB3, TADA2A, TADA2B, TAF5L, TBC1D8, TCEANC2, TCF12, TCP11L2, TGFBR3, TGIF2, THOC1, THOC5, THOC7, THRAP3, TLE5, TMEM259, TMEM94, TNIP1, TOE1, TOP3B, TOR1B, TRERF1, TRIP12, TSC22D3, TSSC4,
TTC33, TUSC1, TUT1, TXNL4A, U2AF2, U2SURP, UBE4A, UBR2, UFC1, UNK, USP22, USP42, USP43, VIRMA, VPS72, WASHC5, WBP11, WBP4, WDFY2, WDR33, WHR1, WIPI2, WRN, WTAP, XAB2,
YAF2, YJU2B, ZAR1L, ZC3H14, ZC3H18, ZDBF2, ZFC3H1, ZNF217, ZNF395, ZNF446, ZNF638, ZNF843, ZRANB2, ZSCAN5A

Gene set: Nuclear speckles
